# eukaryotic 43S preinitiation complex

Organism: Arabidopsis thaliana
Source: Gene Ontology annotations
Aspect: cellular component
Evidence codes: IBA biological aspect of ancestor; IEA electronic annotation

A protein complex composed of the 40S ribosomal subunit plus eIF1, eIF1A, eIF3, eIF5, and eIF2-GTP-bound methionyl-initiator methionine tRNA.

Genes annotated directly (1):
- TIF3H1 (translation initiation factor 3 subunit H1): part of, IBA; IEA

Genes annotated directly: part of, IEA (20):
- AT1G66070 (Translation initiation factor eIF3 subunit)
- AT2G46290 (Transducin/WD40 repeat-like superfamily protein)
- AT3G02200 (Proteasome component (PCI) domain protein)
- AT4G20980 (Eukaryotic translation initiation factor 3 subunit 7 (eIF-3))
- AT5G15610 (Proteasome component (PCI) domain protein)
- AT5G25754 (RNA polymerase I-associated factor PAF67)
- AT5G25757 (RNA polymerase I-associated factor PAF67)
- AT5G37475 (Translation initiation factor eIF3 subunit)
- AT5G44320 (Eukaryotic translation initiation factor 3 subunit 7 (eIF-3))
- EIF2 (eukaryotic translation initiation factor 2)
- EIF3A (eukaryotic translation initiation factor 3A)
- EIF3B-2 (eukaryotic translation initiation factor 3B-2)
- EIF3C (eukaryotic translation initiation factor 3C)
- EIF3E (eukaryotic translation initiation factor 3E)
- EIF3G1 (eukaryotic translation initiation factor 3G1)
- EIF3G2 (eukaryotic translation initiation factor 3G2)
- EIF3K (eukaryotic translation initiation factor 3K)
- TIF3B1 (translation initiation factor 3B1)
- TIF3C2 (eukaryotic translation initiation factor 3 subunit C2)
- TRIP-1 (TGF-beta receptor interacting protein 1)

Identifier: GO:0016282
Synonyms: eukaryotic 43S pre-initiation complex
Parent terms: is a cytosolic translation preinitiation complex
